Organism: Homo sapiens
Source: miEAA, miRWalk GO mature

microRNAs (15):
hsa-let-7b-5p, hsa-let-7c-5p, hsa-miR-1-3p, hsa-miR-128-3p, hsa-miR-140-5p, hsa-miR-148b-3p, hsa-miR-181a-5p, hsa-miR-21-5p, hsa-miR-22-3p, hsa-miR-223-3p, hsa-miR-26b-5p, hsa-miR-29b-3p, hsa-miR-30c-5p, hsa-miR-365a-3p, hsa-miR-92a-3p

microRNA set: GO0014898 cardiac muscle hypertrophy in response to stress
